Gastrointestinal defects and immunodeficiency syndrome
Rattus norvegicus, Rat Genome Database disease ontology annotations

Identifier: DOID:9009203
Synonyms: GIDID
Parent terms: is a primary immunodeficiency disease; is a gastrointestinal system disease
Child terms with annotated genes: multiple intestinal atresia (1); Gastrointestinal Defects and Immunodeficiency Syndrome 2 (1)
Evidence codes: ISO sequence orthology

Genes annotated directly (1):
- Ttc7a (tetratricopeptide repeat domain 7A): ISO from ClinVar PMID:23423984

Further genes annotated to more specific terms (1):
Pi4ka
